Relations of Homo sapiens MMP7 in curated interaction databases, through Pathway Commons

MMP7 interacts with ARMC8 (IntAct/BioGRID) [PMID 26186194, 28514442, 33961781]; BCAN (BioGRID/HPRD) [PMID 10986281]; CD151 (HPRD) [PMID 16200075]; CD44 (BioGRID/HPRD) [PMID 11825873]; CNOT1 (IntAct/BioGRID) [PMID 26186194, 28514442, 33961781]; CNOT10 (IntAct/BioGRID) [PMID 26186194, 28514442, 33961781]; CNOT11 (IntAct/BioGRID) [PMID 26186194, 28514442, 33961781]; CNOT2 (IntAct/BioGRID) [PMID 26186194, 28514442, 33961781]; CNOT3 (IntAct/BioGRID) [PMID 26186194, 28514442, 33961781]; CNOT6 (IntAct/BioGRID) [PMID 26186194, 28514442, 33961781]; CNOT6L (IntAct/BioGRID) [PMID 26186194, 28514442, 33961781]; CNOT7 (IntAct/BioGRID) [PMID 26186194, 28514442, 33961781]; CNOT8 (IntAct/BioGRID) [PMID 26186194, 28514442, 33961781]; CNOT9 (IntAct/BioGRID) [PMID 26186194, 28514442, 33961781]; DCN (HPRD) [PMID 9148753]; ELN (IntAct) [PMID 20345904]; FASLG (IntAct/BioGRID/HPRD) [PMID 12464266, 25241761]; GID4 (IntAct/BioGRID) [PMID 26186194, 28514442]; GID8 (IntAct/BioGRID) [PMID 26186194, 28514442, 33961781]; HAPLN1 (HPRD) [PMID 7694569]; HBEGF (BioGRID/HPRD) [PMID 11825873]; LGALS3 (IntAct) [PMID 20812334]; MAEA (BioGRID) [PMID 26186194, 33961781]; MBP (HPRD) [PMID 8786845]; MKLN1 (IntAct/BioGRID) [PMID 26186194, 28514442, 33961781].
MMP7 interacts with MMP1 (HPRD) [PMID 7896811]; MMP9 (HPRD) [PMID 7896811]; NGF (HPRD) [PMID 11729324]; PLG (HPRD) [PMID 9360944]; RANBP10 (BioGRID) [PMID 26186194]; RANBP9 (BioGRID) [PMID 26186194]; RMND5A (BioGRID) [PMID 26186194]; SERPINA1 (HPRD) [PMID 7980522]; SPP1 (HPRD) [PMID 11375993]; TFPI (HPRD) [PMID 10859319]; TNFSF11 (HPRD) [PMID 15894268]; TNKS1BP1 (IntAct/BioGRID) [PMID 26186194, 28514442, 33961781].